Disease: Paget disease of bone 7
Species: Homo sapiens
Database: Rat Genome Database disease ontology annotations
Description: A Paget disease of bone that is characterized by persistent and long-lasting active bone resorption, resulting in severe skeletal deformities and high levels of serum alkaline phosphatase and bone turnover markers and that has material basis in heterozygous mutation in the PFN1 gene on chromosome 17p13.
Identifier: DOID:0051099
Synonyms: Paget's disease of bone 7; PAGET DISEASE OF BONE 7, EARLY-ONSET
Parent terms: is a Paget disease of bone
Evidence codes: IAGP association of genotype and phenotype

Genes annotated directly (1):
- PFN1 (profilin 1): IAGP from ClinVar; IAGP from OMIM
